Organism: Homo sapiens
Source: Enrichr library Enrichr Users Contributed Lists 2020
Set type: gene lists contributed by users
Resource: https://maayanlab.cloud/Enrichr

Genes (409):
AADAC, ABCA13, ABCA5, ABCC4, ABCC5, ACADL, ACVR2A, ADAM23, ADAM8, ADAMTSL1, ADCY8, ADD2, ADH7, ADRA2B, ALCAM, ALDH1A1, ANKLE2, AOX2P, APPL2, ARHGAP24, ARHGAP28, ARHGEF26, ART5, ATP13A5, ATP4A,
ATRNL1, B3GNT2, BAALC, BACH2, BCAR3, BDNF, BLMH, BMP7, BPIFA3, CACHD1, CACNA2D3, CASP14, CC2D2A, CCDC117, CCDC136, CCDC51, CD47, CDCA7L, CDX4, CHAC2, CHST10, CHST7, CLDN11, CNKSR2, CNST,
CNTN1, COA6, COLEC10, COLEC11, COLGALT2, CPXM2, CRYGA, CSPG5, CST13P, CST8, CTTNBP2, CYP2S1, DACH1, DACT2, DHX35, DIRAS2, DLEC1, DLGAP1, DMRT2, DMRT3, DNAJB8, DNASE1L1, DNASE1L3, DTNB, EDAR,
EFHD2, EFS, EID2, ELOVL6, EMILIN3, ENAM, ENTPD3, EPHA7, ETNK2, ETV5, EXPH5, FABP9, FAM117B, FAM24A, FAM24B, FARP1, FASTKD5, FGF13, FGF2, FGFR2, FMO6P, FRAS1, FREM1, FREM2, FZD7,
GABRQ, GAST, GJC1, GK2, GLI1, GLI2, GLYCAM1, GOLIM4, GPC3, GPC4, GPNMB, GPR160, GSN, GSTA1, GSTA2, GSTA3, GSTA5, GSTM2, GSTM3, GSTM4, GUCY1A2, HAP1, HERC4, HEY1, HHAT,
HS3ST5, HS6ST2, IFNA1, IFNA10, IFNA13, IFNA14, IFNA16, IFNA17, IFNA2, IFNA21, IFNA4, IFNA5, IFNA6, IFNA7, IFNA8, IGFBP2, IGSF10, IL15RA, IL17D, INPP1, IRS4, IRX6, JAKMIP2, JMY, JPH1,
KCNJ16, KIAA1549, KIAA1671, KLHL13, KLHL7, KRT26, KRT86, KRTAP12-2, KRTAP12-3, KRTAP20-2, KRTAP26-1, LAYN, LEF1, LGALSL, LGR6, LIPE, LRIG1, LRP4, LRP6, LRRC4, MAP1B, MCCC1, MCOLN3, MED12L, MERTK,
METTL24, MFSD2A, MICALL2, MLC1, MOBP, MPPED1, MRAP2, MSI1, MYLIP, NEDD9, NELL1, NFKB2, NGF, NOS2, NPHP4, NPR3, NRIP3, NRN1, NRXN3, NSDHL, NTRK2, OPN1LW, OPN1MW, OPN1MW2, OPN1MW3,
OPRK1, OR10G4, OR10G7, OR10G8, OR10G9, OR10H3, OR10H4, OR10V1, OR11G2, OR13C9, OR13G1, OR1C1, OR2AK2, OR2L2, OR2L3, OR2L5, OR2L8, OR2T29, OR2T4, OR2T5, OR4A5, OR4A8, OR4D1, OR4D10, OR4D5,
OR4F6, OR51G1, OR6C75, OR6K6, OR6N2, OR7A2P, OR7C1, OR7C2, OR7D4, OR8D4, OR8H1, OR8H2, OR8H3, OR9A2, OSGIN1, OSR1, OTX1, OXGR1, P2RY1, PACS1, PAMR1, PCDH19, PCYT1B, PDXK, PDZK1IP1,
PELI2, PGAP1, PGD, PGRMC1, PHC3, PHLPP1, PIK3CA, PLCB4, PLCE1, PLEK2, POMC, PPM1L, PPP2R5A, PRKG2, PRKX, PRKY, PRM3, PRR23A, PRR23B, PRR23C, PRR30, PRR5L, PTCH1, PTCH2, PTPRG,
PTPRT, PVALB, RAB1B, RAB1C, RAB40A, RAB40AL, RAB40B, RAB6B, RASL11A, RASSF8, RASSF9, RBM24, RBP4, RBP7, RESP18, RGMA, RGS6, RIMKLA, RNF13, ROBO2, RORA, RPS6KA1, SALL2, SAMD12, SBSPON,
SCHIP1, SCN5A, SCP2D1, SDK1, SDK2, SEC62, SEMA6D, SERTAD4, SESN3, SETBP1, SGCG, SHH, SLC25A21, SLC25A37, SLC2A12, SLC35G1, SLC3A2, SLC47A1, SLC47A2, SLC4A7, SLC52A1, SLC52A2, SLC5A7, SLC6A4, SLC7A3,
SLC7A8, SLCO4C1, SMIM10, SMIM10L2A, SMIM10L2B, SMO, SNCA, SORL1, SOSTDC1, SOX2, SOX2-OT, SOX5, SOX6, SPO11, SPRY2, SRD5A1, ST3GAL3, STON1, STON1-GTF2A1L, STOX1, STXBP6, SYNGR1, SYT2, TARM1, TAS2R39,
TAS2R7, TBCCD1, TBX2, TCF4, TDH, TEX14, TFAP2B, TGFBR3, TGIF1, THSD7B, TINAGL1, TMEM170B, TMEM178A, TMEM260, TMEM37, TMEM98, TNFRSF10A, TNFRSF10B, TNFRSF10C, TNFRSF10D, TNFRSF13C, TPRG1, TRIM24, TRIM43, TRIM43B,
TRIM45, TRIM47, TRIM49, TRIM49B, TRIM49C, TRIM49D1, TRIM49D2, TRIM51, TRIM51G, TRIM64, TRIM64B, TRIM64C, TRIM77, TRPM3, TSHZ2, TSPAN7, TTC28, TUB, TUFT1, UGDH, UGP2, ULBP1, ULBP2, ULBP3, UST,
VTCN1, WIF1, WNT2B, XDH, XXYLT1, ZBTB7C, ZDHHC2, ZFAND2B, ZNF462

Gene set: LUAD and LUSC Pathaway Analysis of GPC3
